Set: Inh L5 Pvalb Lrig3 (id:320)
Species: Homo sapiens
Database: Enrichr library HuBMAP ASCT plus B augmented w RNAseq Coexpression
Set type: marker genes of a cell type
Resource: https://hubmapconsortium.github.io/ccf-asct-reporter/

Genes (102):
- ABI2 (abl interactor 2)
- ADGRB3 (adhesion G protein-coupled receptor B3)
- ADGRL3 (adhesion G protein-coupled receptor L3)
- AKAP6 (A-kinase anchoring protein 6)
- ANK2 (ankyrin 2)
- ASXL3 (ASXL transcriptional regulator 3)
- BICC1 (BicC family RNA binding protein 1)
- CACNA2D1 (calcium voltage-gated channel auxiliary subunit alpha2delta 1)
- CDH6 (cadherin 6)
- CDKL5 (cyclin dependent kinase like 5)
- CDR1 (cerebellar degeneration related 1)
- CSRNP3 (cysteine and serine rich nuclear protein 3)
- DCLK1 (doublecortin like kinase 1)
- DCLK2 (doublecortin like kinase 2)
- DENND2A (DENN domain containing 2A)
- DGKI (diacylglycerol kinase iota)
- DMD (dystrophin)
- DOCK7 (dedicator of cytokinesis 7)
- DST (dystonin)
- DZIP1 (DAZ interacting zinc finger protein 1)
- EDIL3 (EGF like and discoidin domains 3)
- EPHA5 (EPH receptor A5)
- ERBB4 (erb-b2 receptor tyrosine kinase 4)
- FAM13C (family with sequence similarity 13 member C)
- FAT3 (FAT atypical cadherin 3)
- FBXL2 (F-box and leucine rich repeat protein 2)
- FER (FER tyrosine kinase)
- FGF12 (fibroblast growth factor 12)
- FGF14 (fibroblast growth factor 14)
- FLRT2 (fibronectin leucine rich transmembrane protein 2)
- FMN2 (formin 2)
- FTO (FTO alpha-ketoglutarate dependent dioxygenase)
- GABRB1 (gamma-aminobutyric acid type A receptor subunit beta1)
- GPC5 (glypican 5)
- GPM6A (glycoprotein M6A)
- GRIA2 (glutamate ionotropic receptor AMPA type subunit 2)
- GRIA3 (glutamate ionotropic receptor AMPA type subunit 3)
- GRIN2A (glutamate ionotropic receptor NMDA type subunit 2A)
- GRIN2B (glutamate ionotropic receptor NMDA type subunit 2B)
- GUCY1A2 (guanylate cyclase 1 soluble subunit alpha 2)
- IFT81 (intraflagellar transport 81)
- INTU (inturned planar cell polarity protein)
- ITSN1 (intersectin 1)
- JAM2 (junctional adhesion molecule 2)
- KALRN (kalirin RhoGEF kinase)
- KCNT2 (potassium sodium-activated channel subfamily T member 2)
- KCTD16 (potassium channel tetramerization domain containing 16)
- LIFR (LIF receptor subunit alpha)
- LMO3 (LIM domain only 3)
- LRP1B (LDL receptor related protein 1B)
- LRRC49 (leucine rich repeat containing 49)
- LRRC4C (leucine rich repeat containing 4C)
- LRRTM2 (leucine rich repeat transmembrane neuronal 2)
- LSAMP (limbic system associated membrane protein)
- MAGI2 (membrane associated guanylate kinase, WW and PDZ domain containing 2)
- MAP1B (microtubule associated protein 1B)
- MAPK10 (mitogen-activated protein kinase 10)
- NALCN (sodium leak channel, non-selective)
- NEGR1 (neuronal growth regulator 1)
- NFASC (neurofascin)
- NLGN1 (neuroligin 1)
- NOVA1 (NOVA alternative splicing regulator 1)
- NPAS3 (neuronal PAS domain protein 3)
- NRXN3 (neurexin 3)
- NTRK2 (neurotrophic receptor tyrosine kinase 2)
- NTRK3 (neurotrophic receptor tyrosine kinase 3)
- PAK3 (p21 (RAC1) activated kinase 3)
- PBX1 (PBX homeobox 1)
- PCDH17 (protocadherin 17)
- PCDH9 (protocadherin 9)
- PDE10A (phosphodiesterase 10A)
- PDE1A (phosphodiesterase 1A)
- PDE1C (phosphodiesterase 1C)
- PDE3A (phosphodiesterase 3A)
- PLCE1 (phospholipase C epsilon 1)
- PLEKHA5 (pleckstrin homology domain containing A5)
- PNMA2 (PNMA family member 2)
- PREX2 (phosphatidylinositol-3,4,5-trisphosphate dependent Rac exchange factor 2)
- PRKAA2 (protein kinase AMP-activated catalytic subunit alpha 2)
- PTPRD (protein tyrosine phosphatase receptor type D)
- PYGO1 (pygopus family PHD finger 1)
- RBMS3 (RNA binding motif single stranded interacting protein 3)
- RFTN2 (raftlin family member 2)
- RNF150 (ring finger protein 150)
- ROBO2 (roundabout guidance receptor 2)
- RUNX1T1 (RUNX1 partner transcriptional co-repressor 1)
- SCD5 (stearoyl-CoA desaturase 5)
- SCHIP1 (schwannomin interacting protein 1)
- SEMA6D (semaphorin 6D)
- SLCO1C1 (solute carrier organic anion transporter family member 1C1)
- SLITRK2 (SLIT and NTRK like family member 2)
- SNAP25 (synaptosome associated protein 25)
- SORBS2 (sorbin and SH3 domain containing 2)
- SYT16 (synaptotagmin 16)
- THSD7A (thrombospondin type 1 domain containing 7A)
- TRIM2 (tripartite motif containing 2)
- TRPM3 (transient receptor potential cation channel subfamily M member 3)
- TTC28 (tetratricopeptide repeat domain 28)
- TTLL7 (tubulin tyrosine ligase like 7)
- UGGT2 (UDP-glucose glycoprotein glucosyltransferase 2)
- UNC5C (unc-5 netrin receptor C)
- ZFHX4 (zinc finger homeobox 4)
